Organism: Homo sapiens
Source: Enrichr library lncHUB lncRNA Co-Expression
Set type: genes whose expression correlates most with the named gene across public RNA-seq samples
Resource: https://amp.pharm.mssm.edu/lnchub/

Genes (100):
UNC80 SCN2B CHN1 GRIN1 PNMA2 CNKSR2 IDS DLG4 FRRS1L NAPB ERC2 DIRAS2 UNC13A GABRG2 KIF5C SLC8A2 ADGRB3 TMEM151B SYN2 CACNG2 SCAMP5 ARHGEF9 DLG2 PTPN5 SLC12A5
SLC6A7 PRRT2 CHD5 KIF3C MYT1L ATP1A3 NRSN1 SYNJ1 PACSIN1 SCN8A BTBD8 RBFOX1 SNCB MAST1 SCN3B KCNJ9 BRSK1 RPH3A RFPL1 SCN2A JPH3 KIF3A ATL1 NAP1L3 KIF1A
CYP46A1 KCNA2 PHF24 TSPYL4 CALM1 PHYHIP SV2A FBXL16 BSN SYT16 CAMKV SYT1 KCNQ2 NAP1L2 KIAA0513 RGS7 RGS7BP GRIN2B CACNG8 CREG2 SULT4A1 FRMPD4 DNAJC6 ACTL6B MAP1A
RTN1 RIMS3 RAB3A CELF5 SYN1 NMNAT2 PNMA8C ATP6V1G2 KIF5A SNAP91 SVOP HPCAL4 SLC4A10 CSRNP3 NCDN ST8SIA3 AP3B2 CAMK2A SLC17A7 SNAP25 KCNC1 JPH4 MAGEE1 STX1B DNM1

Gene set: MYT1L-AS1
